COQ8B (Homo sapiens): relations recorded in MSigDB transcription factor motif sets

COQ8B has its expression controlled by ATF4; BACH1; BACH2; ELK1; FOXM1; JUN; MIF; NFE2; NFE2L2; PTF1A; REL; RELA; RFX1; RREB1; SP1; STAT1; STAT5A; STAT5B; TFAP4.